# calcium-mediated signaling

Organism: Bos taurus
Source: Gene Ontology annotations
Aspect: biological process
Evidence codes: IBA biological aspect of ancestor; IEA electronic annotation; ISS sequence or structural similarity

Any intracellular signal transduction in which the signal is passed on within the cell via calcium ions.

Genes annotated directly (9):
- DEFB1 (beta-defensin 1): involved in, ISS
- CCR5 (C-C motif chemokine receptor 5): involved in, IBA; IEA
- EDNRB (endothelin receptor type B): involved in, ISS; IEA
- CCL20 (C-C motif chemokine ligand 20): involved in, IEA; ISS
- RCAN2 (regulator of calcineurin 2): involved in, IEA; IBA
- RCAN3 (RCAN family member 3): involved in, IEA; IBA
- CCL3 (chemokine (C-C motif) ligand 3): involved in, ISS
- RCAN1 (regulator of calcineurin 1): involved in, IEA; IBA
- P2RY11 (purinergic receptor P2Y11): involved in, IBA; IEA

Genes annotated directly: involved in, IBA (18):
ACKR2, ACKR4, CCR3, CCR6, CCR7, CCR8, CCRL2, CX3CR1, CXCR1, CXCR3, CXCR4, CXCR5, KSR2, LAT2, LOC529196, NCALD, PPP1R9B, XCR1

Genes annotated directly: involved in, IEA (31):
A0AAA9S9T4 ITPR3 MCOLN1 TPCN2 RYR2 HTR2B PLCG2 PTGDR2 GRIN2A GRIN1 AGTR1 TRPM2 ITPR1 PDPK1 GRIK3 TRPM4 LRRK2 RYR3 TRPM8 GRIN2B TNFSF11 MCU EDN1 GRIN2D P2RX4
P2RX1 TRPA1 RYR1 ITPR2 PLCG1 NMUR1

Further genes annotated to more specific terms (22):
CALM, ADGRB2, NFAM1, LOC112445968, SLC9A1, FKBP1B, A0A3Q1MR28, PPP3CA, ATP1B1, PPP3CC, PPP3CB, CAMKK2, AKAP5, TNNI3, NFATC2, CALM2, FKBP1A, PPP3R2, PPP3R1, NFATC1, ANK2, LOC783879

Identifier: GO:0019722
Synonyms: calcium ion signaling; calcium signaling; calcium signalling; calcium-mediated signalling
Parent terms: is a intracellular signaling cassette
Child terms with annotated genes: regulation of cardiac muscle contraction by calcium ion signaling (10); regulation of skeletal muscle contraction by calcium ion signaling (1); CAMKK-AMPK signaling cascade (1); calcineurin-mediated signaling (13)
